# trans-synaptic signaling by endocannabinoid, modulating synaptic transmission

Organism: Mus musculus
Source: Gene Ontology annotations
Aspect: biological process
Evidence codes: EXP inferred from experiment; IDA direct assay; IMP mutant phenotype

Cell-cell signaling between presynapse and postsynapse, via the release and reception of endocannabinoid ligands, that modulates the synaptic transmission properties of the synapse.

Genes annotated directly (2):
- Cnr2 (cannabinoid receptor 2): involved in, EXP (occurs in hippocampal formation) PMID:27133464; IDA (occurs in hippocampal formation) PMID:27133464
- F2r (coagulation factor II thrombin receptor): involved in, IMP (occurs in inhibitory synapse; occurs in hippocampal neuron) PMID:21414931

Identifier: GO:0099553
Parent terms: is a trans-synaptic signaling by endocannabinoid; is a trans-synaptic signaling by lipid, modulating synaptic transmission
